# NONMMUG023004

Organism: Mus musculus
Source: miEAA, NPInter mature

microRNAs (3):
mmu-miR-186-5p mmu-miR-338-3p mmu-miR-497a-5p
